Organism: Homo sapiens
Source: DisGeNET, all sources
Class: Disease or Syndrome

Score 0.3 or more (16):
APC AKT1 CD44 CYP26A1 EGFR F5 FMO3 ITIH4 MCC MSH3 MUTYH NTHL1 PTGS2 SOD2 GREM1 LRG1

Disease: Polyposis, Adenomatous Intestinal
UMLS: C2713442
